# interaction with host/environment: abnormal

Organism: Candida albicans SC5314
Source: Candida Genome Database phenotype annotations

Processes relating to interaction with the environment or with a host organism.

Genes whose perturbation gives this phenotype (41):
- MNT1 (alpha-1,2-mannosyltransferase KTR1): null, homozygous diploid, classical genetics, decreased viability during growth in co-culture with Pseudomonas aeruginosa PMID:18680523
- TPK1 (cAMP-dependent protein kinase catalytic subunit TPK1): null, homozygous diploid, classical genetics, significantly reduces adhesion, invasion, and damage to epithelial cells PMID:21407800
- CZF1 (Zn(II)2Cys6 transcription factor CZRF1): null, homozygous diploid, classical genetics, significantly reduces adhesion, invasion, and damage to epithelial cells PMID:21407800
- NCE103 (carbonate dehydratase): null, homozygous diploid, classical genetics, fails to activate beta-1,3-glucan masking in response to hypoxia and lactate PMID:38259065
- SSA2 (Hsp70 family chaperone): null, homozygous diploid, classical genetics, 40% decrease in binding of Chlamydia trachomatis elementary bodies to fungal cell surfaces PMID:39886876
- RHR2 (glycerol-1-phosphatase): null, homozygous diploid, large-scale survey, significantly reduced damage to epithelial cells, but normal adhesion and invasion PMID:21407800
- ZCF13 (Zcf13p): null, homozygous diploid, classical genetics, deficient in enhancing S. aureus agr activity and alpha-toxin during co-culture PMID:38982056
- ECM33 (Ecm33p): null, homozygous diploid, classical genetics, severely reduced invasion, and significantly reduced adhesion and damage to epithelial cells PMID:21407800
- HGT7 (Hgt7p): null, homozygous diploid, classical genetics, deficient in enhancing S. aureus agr activity and alpha-toxin during co-culture PMID:38982056
- PHO84 (phosphate transporter): null, homozygous diploid, classical genetics, fails to activate beta-1,3-glucan masking in response to lactate PMID:38259065
- TEC1 (transcription factor TEC1): null, homozygous diploid, classical genetics, significantly reduces adhesion, invasion, and damage to epithelial cells PMID:21407800
- RBK1 (putative ribokinase): null, homozygous diploid, classical genetics, deficient in enhancing S. aureus agr activity and alpha-toxin during co-culture PMID:38982056
- VPS11 (tethering complex subunit): null, homozygous diploid, classical genetics, significantly reduces adhesion, invasion, and damage to epithelial cells PMID:21407800
- RAS1 (Ras family GTPase): null, homozygous diploid, classical genetics, significantly reduces adhesion, invasion, and damage to epithelial cells PMID:21407800
- SSK2 (mitogen-activated protein kinase kinase kinase): null, homozygous diploid, classical genetics, increased invasion of intestinal epithelial cells but not other cell types PMID:42622417
- GPD2 (Gpd2p): null, homozygous diploid, large-scale survey, significantly reduced damage to epithelial cells, but normal adhesion and invasion PMID:21407800
- HGC1 (cyclin): null, homozygous diploid, classical genetics, mutant causes less damage to human endothelial cells PMID:36779720; null, homozygous diploid, classical genetics, significantly reduces adhesion, invasion, and damage to epithelial cells PMID:21407800
- PGA34 (Pga34p): null, homozygous diploid, classical genetics, significantly reduced damage to epithelial cells, but normal adhesion and invasion PMID:21407800
- ICL1 (isocitrate lyase 1): null, homozygous diploid, classical genetics, significantly reduced invasion and damage to epithelial cells, but normal adhesion PMID:21407800
- HWP1 (adhesin factor HWP1): null, homozygous diploid, classical genetics, significantly reduced adhesion and damage to epithelial cells, but normal invasion PMID:21407800
- CRK1 (cyclin-dependent serine/threonine protein kinase): null, homozygous diploid, classical genetics, increased invasion of intestinal epithelial cells but not other cell types PMID:42622417
- HOG1 (mitogen-activated protein kinase): null, homozygous diploid, classical genetics, increased invasion of intestinal epithelial cells but not other cell types PMID:42622417
- MKC1 (mitogen-activated serine/threonine-protein kinase): null, homozygous diploid, large-scale survey, significantly reduced damage to epithelial cells, but normal adhesion and invasion PMID:21407800
- RIM101 (alkaline-responsive transcriptional regulator): null, homozygous diploid, classical genetics, significantly reduces adhesion, invasion, and damage to epithelial cells PMID:21407800
- CYR1 (adenylate cyclase): reduction of function, homozygous diploid, classical genetics, failure to induce hyphae increases macrophage viability PMID:37318518; null, homozygous diploid, classical genetics, failure to induce hyphae increases macrophage viability PMID:37318518
- VPS15 (ubiquitin-binding serine/threonine protein kinase): null, homozygous diploid, classical genetics, decreased invasion of intestinal epithelial cells PMID:42622417
- DEF1 (Def1p): null, homozygous diploid, large-scale survey, significantly reduced damage to epithelial cells, but normal adhesion and invasion PMID:21407800
- PBS2 (mitogen-activated protein kinase kinase): null, homozygous diploid, classical genetics, increased invasion of intestinal epithelial cells but not other cell types PMID:42622417
- ALS3 (adhesin ALS3): null, homozygous diploid, classical genetics, significantly reduces adhesion, invasion, and damage to epithelial cells PMID:21407800
- EFG1 (KilA-N domain-containing central transcriptional regulator EFG1): null, homozygous diploid, classical genetics, severely reduced invasion, and significantly reduced adhesion and damage to epithelial cells PMID:21407800
- PMT2 (dolichyl-phosphate-mannose-protein mannosyltransferase): null, heterozygous diploid, competitive growth, significantly reduced invasion and damage to epithelial cells, but normal adhesion PMID:21407800
- SOK1 (Sok1p): null, homozygous diploid, classical genetics, increased invasion of intestinal epithelial cells but not other cell types PMID:42622417
- IRE1 (bifunctional endoribonuclease/protein kinase): null, homozygous diploid, classical genetics, decreased invasion of intestinal epithelial cells PMID:42622417
- RSR1 (Ras family GTPase): null, homozygous diploid, classical genetics, galvanotropic germ tube emergence orientation response and hyphal growth reorientation response do n PMID:18281602; null, homozygous diploid, classical genetics, significantly reduced adhesion and damage to epithelial cells, but normal invasion PMID:21407800; null, homozygous diploid, classical genetics, decrease in thigmotropic hyphal reorientation in response to ridges on substrate and in galvanotropi PMID:18281602
- TUP1 (chromatin-silencing transcriptional regulator): null, homozygous diploid, classical genetics, decreased viability during growth in co-culture with Pseudomonas aeruginosa, specific to hyphal indu PMID:18680523; null, homozygous diploid, classical genetics, significantly reduces adhesion, invasion, and damage to epithelial cells PMID:21407800
- ECE1 (candidalysin): null, homozygous diploid, classical genetics, null mutant fails to lyse red blood cells in liquid culture PMID:36548771
- CKA2 (casein kinase 2 catalytic subunit): null, homozygous diploid, classical genetics, significantly reduced adhesion and damage to epithelial cells, but normal invasion PMID:21407800
- TPK2 (cAMP-dependent protein kinase catalytic subunit): null, homozygous diploid, classical genetics, significantly reduces adhesion, invasion, and damage to epithelial cells PMID:21407800
- MNT2 (alpha-1,2-mannosyltransferase KRE2): null, homozygous diploid, classical genetics, decreased viability during growth in co-culture with Pseudomonas aeruginosa PMID:18680523
- BUD2 (Bud2p): null, homozygous diploid, classical genetics, decrease in thigmotropic hyphal reorientation in response to ridges on substrate and in galvanotropi PMID:18281602; null, homozygous diploid, classical genetics, galvanotropic germ tube emergence orientation response and hyphal growth reorientation response do n PMID:18281602; null, homozygous diploid, classical genetics, significantly reduced adhesion and damage to epithelial cells, but normal invasion PMID:21407800
- BCR1 (transcription factor BCR1): null, homozygous diploid, classical genetics, significantly reduced adhesion and damage to epithelial cells, but normal invasion PMID:21407800
